Curated Gene Ontology annotations of one organism
Evidence codes: IPI physical interaction

protein binding (molecular function, GO:0005515)
- cry1Ab (Pesticidal crystal protein Cry1Ab): enables, IPI with UniProtKB:Q8MZK3 PMID:17724346

Organism: Bacillus thuringiensis serovar berliner
